# Albinism, Ocular

Organism: Homo sapiens
Source: Enrichr library DisGeNET
Set type: genes associated with a disease
Resource: https://www.disgenet.org

Genes (29):
AP3B1, AP3D1, BLOC1S3, BLOC1S6, DTNBP1, EPG5, FNDC3A, GNAI3, GPR143, HPS1, HPS3, HPS4, HPS5, HPS6, LRMDA, LURAP1L-AS1, LYST, MITF, OCA2, OCA5, PMPCA, SLC24A5, SLC45A2, STS, TBL1X,
TBL1Y, TYR, TYRP1, XG
